megalencephalic leukoencephalopathy with subcortical cysts 1
Rattus norvegicus, Alliance of Genome Resources disease annotations

A megalencephalic leukoencephalopathy with subcortical cysts characterized by early-onset macrocephaly and delayed-onset neurologic deterioration, including cerebellar ataxia, spasticity, epilepsy, and mild cognitive decline, that has material basis in homozygous or compound heterozygous mutation in the MLC1 gene on chromosome 22q13.

Identifier: DOID:0080316
Synonyms: MLC1; MLC1-RELATED CONDITION; Van Der Knaap disease
Parent terms: is a autosomal recessive disease; is a megalencephalic leukoencephalopathy with subcortical cysts
Evidence codes: IEA electronic annotation

Associated genes (1):
- Mlc1 (modulator of VRAC current 1): implicated via orthology, IEA based on MLC1 (Hsa), Mlc1 (Mmu)
